Set: TG(16:0/20:2n6/22:0)
Species: Homo sapiens
Database: Harmonizome dataset HMDB Metabolites of Enzymes
Link: http://www.hmdb.ca/metabolites/HMDB44308
Set type: metabolite
Association: protein-metabolite associations by manual literature curation
Measurement: association by literature curation

Genes (34):
MTTP, APOE, P4HB, PNLIPRP1, LPL, APOC3, LIPG, SLC27A1, PNPLA3, PNLIPRP2, CPT1B, MOGAT1, PNPLA4, CES1, MOGAT3, CPT2, APOA5, LIPA, DGAT2, PLB1, CD36, APOA1, CETP, CPT1A, MGLL,
CEL, APOB, LIPF, LIPE, PNLIP, APOA4, LIPC, DGAT1, MOGAT2
